GO term: pyrimidine-containing compound metabolic process
Species: Rattus norvegicus
Database: Gene Ontology annotations
Description: The chemical reactions and pathways involving a pyrimidine-containing compound, i.e. any compound that contains pyrimidine or a formal derivative thereof.
Identifier: GO:0072527
Synonyms: pyrimidine and derivative metabolic process; pyrimidine-containing compound metabolism
Parent terms: is a metabolic process
Child terms with annotated genes: pyrimidine nucleobase metabolic process (19); pyrimidine nucleoside metabolic process (11); pyrimidine nucleotide metabolic process (48); thiamine-containing compound metabolic process (7); pyrimidine-containing compound biosynthetic process (44); pyrimidine-containing compound catabolic process (18)
Aspect: biological process
Evidence codes: IEA electronic annotation

Genes annotated directly (1):
- Tymp (thymidine phosphorylase): involved in, IEA

Further genes annotated to more specific terms (64):
Acp3, Ak3, Ak9, Aldh6a1, Apobec1, Cad, Cda, Cdadc1, Cmpk1, Cmpk2, Cps1, Ctps1, Ctps2, Dck, Dctd, Dctpp1, Dhfr, Dhodh, Dpyd, Dpys, Dtymk, Dut, Enpp3, ENSRNOG00000062879, Entpd4,
Entpd5, Entpd6, Entpd7, Mapk1, Mtor, Nme1, Nme2, Nme3, Nme4, Nme5, Nme6, Nme7, Nt5c, Nt5c3a, Nt5m, Rrm1, Rrm2, Shmt1, Slc19a2, Slc19a3, Slc25a19, Slc25a19l1, Slc4a7, Stpg4, Tbpl1,
Tet2, Thtpa, Tk1, Tk2, Tpk1, Tyms, Uck1, Uck2, Uckl1, Umps, Upb1, Upp1, Upp2, Uprt
